Organism: Homo sapiens
Source: miEAA, NPInter mature

microRNAs (42):
hsa-miR-890, hsa-miR-499a-3p, hsa-miR-127-3p, hsa-miR-3143, hsa-miR-154-3p, hsa-miR-628-3p, hsa-miR-92a-1-5p, hsa-miR-4307, hsa-miR-153-3p, hsa-miR-183-3p, hsa-miR-448, hsa-miR-302c-3p, hsa-miR-410-3p, hsa-miR-129-2-3p, hsa-miR-2053, hsa-miR-140-3p, hsa-miR-34c-3p, hsa-miR-3163, hsa-miR-580-3p, hsa-miR-126-3p, hsa-miR-29b-2-5p, hsa-miR-33a-3p, hsa-miR-323a-3p, hsa-miR-450b-3p, hsa-miR-191-3p,
hsa-miR-190b-5p, hsa-miR-494-3p, hsa-miR-4255, hsa-miR-34b-3p, hsa-miR-1290, hsa-miR-1323, hsa-miR-3146, hsa-miR-548c-3p, hsa-miR-487a-3p, hsa-miR-4251, hsa-miR-190a-5p, hsa-miR-567, hsa-miR-557, hsa-miR-507, hsa-miR-889-3p, hsa-miR-548o-3p, hsa-miR-876-3p

microRNA set: FCHO2
